# lipid transport

Organism: Gallus gallus
Source: Gene Ontology annotations
Aspect: biological process
Evidence codes: IBA biological aspect of ancestor; IEA electronic annotation

The directed movement of lipids into, out of or within a cell, or between cells, by means of some agent such as a transporter or pore. Lipids are compounds soluble in an organic solvent but not, or sparingly, in an aqueous solvent.

Genes annotated directly (2):
- SPNS2 (spinster homolog 2): involved in, IBA; IEA
- MFSD2B (major facilitator superfamily domain containing 2B): involved in, IBA; IEA

Genes annotated directly: involved in, IEA (24):
- STARD3 (StAR related lipid transfer domain containing 3)
- APOLD1 (apolipoprotein L domain containing 1)
- ESYT3 (extended synaptotagmin 3)
- LOC424199 (uncharacterized LOC424199)
- STARD3NL (STARD3 N-terminal like)
- APOA5 (apolipoprotein A5)
- VTG3 (vitellogenin 3)
- APOA1 (apolipoprotein AI)
- APOD (apolipoprotein D)
- APOA2 (apolipoprotein A-II)
- ESYT1 (extended synaptotagmin 1)
- FABP1 (fatty acid binding protein 1)
- VPS51 (VPS51 subunit of GARP complex)
- APOC3 (apolipoprotein C3)
- ESYT2 (extended synaptotagmin 2)
- APOB (apolipoprotein B)
- MTTP (microsomal triglyceride transfer protein)
- SCP2 (sterol carrier protein 2)
- VTG2 (vitellogenin 2)
- VTG1 (vitellogenin 1)
- SPG20 (spastic paraplegia 20 (Troyer syndrome))
- MTTPL (microsomal triglyceride transfer protein-like)
- APOA4 (apolipoprotein A4)
- PLTP (phospholipid transfer protein)

Genes annotated directly: involved in, IBA (9):
ABCA12, ABCA13, ABCA2, ABCA3, ABCA4, ABCA5, ABCA8, ABCA9, GM2A

Further genes annotated to more specific terms (187):
WNK4, VMP1, SLC51A, ATP11A, ATP8B2, FABP, RBP1, CDC50A, PITPNM2, ATP11B, PITPNM1, VDAC2, VPS13D, SLCO3A1, ABCG4, PLPPR4, PLA2G10L, ABCB1, PRELID3A, PLA2G4A, TMEM63B, CPTP, GRAMD1C, CD36, VPS54,
LYPLA1, TPCN2, ABCB1LA, PCTP, RELCH, SLC22A7, PLA2G5, SCARB2, OSBPL3, TSKU, SLC27A1, DRD4, ABCC1, TRIAP1, FABP7, CIDEA, NMUR2, SERINC3, NPC1, OC90, SLCO1B1, PROCA1, ATP10D, PLA2G12B, ABCD3,
ATP11C, PHETA1, A0A8V1A3P1, LIPG, LDLRAP1, XKR6, OSBPL11, OSBP, PLSCR1, VPS13C, SLC10A2, A0A8V0ZHX9, CPT2, LOC107055991, ACSL1, XKR4, ATP10A, GOT2, SLC2A1, ABCB11, LCAT, TRPC5, PDZD8, TGFB1, OSBPL10,
NPC2, ATP8B4, CERT1, ABCA7, SLC10A4, RILP, SLC27A6, CLPTM1L, ATP9B, SLCO2B1, SLCO2A1, ATG2A, SLCO4A1, ANO3, CETP, ANO9, PLEKHA8, STAR, ATP8B1, FSHB, P2RX7, A0A8V0ZLT6, TTPA, A0A8V1A6N8, CRABP1,
RBP4L, PIP4K2A, ABCD2, LOC112532644, MFSD2A, VAPB, INHBA, PITPNC1, GRAMD1B, VPS4A, RBP4, SERINC2, ATP8A2, ATG9A, SLC25A17, PHETA2, SLCO1B3, PITPNA, VPS13A, ARF1, SERAC1, EXFABP, ANO6, PITPNM3, RFT1,
OSBPL9, ARV1, PITPNB, OSBPL6, C2CD2L, VAT1, ANO4, FABP3, RAB7A, ABCD4, FABP2, TNFAIP8L3, ATP10B, CIDEC, PLA2G2A, ABCG1, SLC10A1, FZD4, VPS53, ATP9A, ABCG8, XKR7, UHRF1BP1L, PLA2G10, SCARB1,
TMEM41B, STRA6, PLA2G2E, NOS2, SLCO1C1, SLC5A8, DRD2, OSBPL7, PITPNC1L, OSBPL2, SLC27A2, FABP4, STARD4, OSBPL5, PTCH1, XKR8, FABP9, SLCO1A2, ATP8B3, RPS6KB1, PRELID1, PLEKHJ1, SLC25A20, ABCG5, STARD5,
PRELID3B, PLA2G12A, LBFABP, SURF4, OSBPL8, GLTP, PLSCR5, FABP5, ATP8A1, KCNQ1, ABCA1, RBP2

Identifier: GO:0006869
Parent terms: is a transport; part of lipid localization
Child terms with annotated genes: bile acid and bile salt transport (10); fatty acid transport (53); phospholipid transport (80); sterol transport (43); lipopolysaccharide transport (1); intracellular lipid transport (28); acylglycerol transport (2); lipid translocation (53); ceramide transport (7); glycolipid transport (4); isoprenoid transport (3); intermembrane lipid transfer (41); lipid export from cell (8); lipid import into cell (8); lipid hydroperoxide transport (1); lipid transport across blood-brain barrier (3)
